Organism: Homo sapiens
Source: Harmonizome dataset GO Biological Process Annotations 2025
Set type: biological process
Association: gene-biological process associations from curated gene annotations
Measurement: association by literature curation

Genes (8):
SLC12A3, OXSR1, STK39, KLHL3, WNK4, SGK1, MAGED2, CLCNKB

Gene list: renal sodium ion transport
The directed movement of sodium ions (Na+) by the kidney. (Gene Ontology, GO_0003096)
Link: http://amigo.geneontology.org/amigo/term/GO:0003096
